GO term: cellular_component (part 2 of 2)
Species: Arabidopsis thaliana
Database: Gene Ontology annotations
Description: A location, relative to cellular compartments and structures, occupied by a macromolecular machine. There are three types of cellular components described in the gene ontology: (1) the cellular anatomical entity where a gene product carries out a molecular function (e.g., plasma membrane, cytoskeleton) or membrane-enclosed compartments (e.g., mitochondrion); (2) virion components, where viral proteins act, and (3) the stable macromolecular complexes of which gene product are parts (e.g., the clathrin complex).
Identifier: GO:0005575
Synonyms: cell or subcellular entity; cellular component
Child terms with annotated genes: protein-containing complex (3266); cellular anatomical structure (25322)
Aspect: cellular component
Further genes annotated only to more specific terms: 24689
Evidence codes: ND no data

Genes annotated directly: is active in, ND, continued:
AT3G44265, AT5G17650, AT1G32140, AT4G32290, AT4G14819, AT4G37240, AT2G07792, AT1G63150, AT1G12020, AT2G27540, AT5G43950, BGLU2, AT4G15840, AT1G51790, AT2G31150, AT2G37820, AT1G15770, AT5G15845, AT2G42040, AT1G53600, AT4G36230, AT1G80990, AT3G13061, AT1G66490, AT1G64795,
AT4G24715, PIRL2, MT2B, AT1G76465, AT3G55050, AT3G60060, AT3G63255, AT5G28730, BGLU32, AT5G44063, AT3G22730, AT5G53750, AT1G35430, PHT1;8, AT2G11852, AT4G29780, AT5G38090, AT2G43375, AT2G07693, AT2G45135, AT3G44950, AT5G27750, AT3G14760, AT4G02425, AT3G62070,
AT5G48130, AT2G31862, AT1G57350, AT5G49015, AT4G20707, NAKR2, AT4G24320, AT1G53860, AT4G16400, AT2G18480, AT1G60760, AT5G45910, SDG11, AT1G14455, NIP3;1, AT2G10550, AT1G16650, AT4G27530, AT1G61575, AT2G14390, CYP86C1, AT3G59310, AT4G21880, AT1G49205, AT2G27780,
AT5G07572, AT1G34046, AT1G32720, AT5G13600, AT5G33406, AT5G04853, AT3G22700, STE1, AT4G25719, CYP71B32, AT4G37480, AT5G01740, AT3G51950, ABA3, AT4G00752, AT4G03940, AT2G06002, AT4G38215, AT2G28460, AT5G36310, AT2G18320, AT5G38396, AT3G04443, AT5G65580, AT1G64870,
AT4G16240, AT1G28690, AT5G03885, AT4G18280, AT4G31196, AT4G11543, EXT12, AT1G04090, AT2G44255, AT5G10946, AT3G28243, AT5G01960, AT2G23160, AT1G27555, AT1G65845, AT2G16290, AT1G48698, AT5G35870, AT3G49045, AT5G23760, AT3G26770, ACR8, AT1G24050, AT5G49690, AT5G11220,
AT1G08592, AT1G48040, AT3G47660, AT5G41860, AT5G03285, AT3G13950, CYP714A1, LBD40, AT2G40520, AT5G54240, AT3G16175, AT1G27710, LBD42, AT4G04315, AT4G28330, SAMBA, AT2G21100, CRU2, AT2G26450, AT5G29560, AT2G10975, AT1G51530, AT3G19230, AT2G26370, AT2G40745,
AT4G23271, AT3G28280, AT5G11820, AT5G01215, CYP703A2, AT3G44428, AT3G02590, AT1G34827, AT1G23720, AT4G12382, AT1G62270, AT5G02710, AT5G54460, AT4G03157, AT5G29070, AT3G22800, AT5G44830, AT3G42628, AT4G02940, AT2G17036, AT1G15085, AT1G77230, AT1G62915, AT2G14510, AT3G10974,
AT5G44065, AT3G02673, AT5G59650, AT1G24650, AT2G42990, CNGC8, AT5G37040, AT5G35698, AT4G35519, AT1G59218, AT1G43730, AT4G25885, AT1G48450, AT2G31018, AT5G07490, AT4G20420, AT3G49450, AT2G23690, AT3G46370, AT5G16360, AT3G20030, AT5G08391, AT4G05631, AT5G57700, AT5G35740,
AT5G09876, CYP71A15, AT3G24580, AT3G25577, AT1G35410, AT3G28170, AT3G30730, AT3G13590, PLP9, AT1G24822, AT4G01245, AT3G49790, AT2G11522, AT3G26240, AT2G46580, PLP4, AT1G30780, AT2G35290, AT1G09500, AT2G36220, AT1G14500, AT4G37895, AT5G26080, AT1G49500, AT2G01310,
AT1G03660, AT3G17570, AT5G20045, AT5G25415, AT3G09930, AT1G56400, AGL77, AT1G28135, AT1G80245, MT1A, AT4G02190, AT2G03010, AT4G38080, AT2G45023, SKIP4, AT4G24175, AT3G16070, AT3G33293, AT2G19630, AT1G22470, AT1G57290, AT2G23834, AT1G03687, AT2G35910, AT3G19560,
AT4G17098, OFP11, AT1G66690, AT2G33051, AT1G69550, AT4G16215, AT3G05100, GAT1_2.1, AT1G51910, AT5G43550, AT2G39870, AT3G21610, AT1G14518, AT4G10507, AT1G55240, AT3G19320, AT5G51960, AT1G04470, AT1G12160, AT5G13250, AT4G39300, AT1G04800, AT1G17030, AT1G47395, AT5G46140,
AT1G75580, AT4G26795, AT4G34330, AT2G07000, AT4G12917, AT1G34070, AT5G22796, AT3G13227, AT4G22035, AT3G59190, MRU1, AT5G58340, AT4G16233, AT5G26070, AT1G63200, AT5G48280, AT5G36360, AT4G28260, AT2G16050, AT4G37432, AT1G34817, AT3G54120, AT3G26930, AT2G13770, AT1G15840,
AT2G04031, AT3G05440, AT4G20570, AT5G35475, AT5G25995, AT5G36739, VDD, AT5G25290, AT1G32127, AT4G18260, AT1G23960, AT1G42980, AT5G66052, AT1G74290, AT2G34280, AT3G44570, AT2G20725, AT5G43190, AT5G13620, AT5G22540, AT3G25200, AT2G35945, AT3G56020, AT3G18340, AT1G19960,
AT3G52630, AT5G65925, AT4G17200, AT2G07760, AT3G20395, AT3G55670, AT2G23093, AT2G02490, AT1G67050, AT5G51250, AT3G60328, AT5G07545, AT5G51915, AT1G58090, CYS2, AT3G01660, AT3G01170, AT3G59830, HVA22J, AT5G56380, AT3G58900, AT1G14820, AT3G11120, AT3G27390, AT2G39375,
AT4G08267, AT5G10040, AT5G17847, AT3G09510, DOT3, AT5G05650, AT1G55710, AT3G52605, AT2G01240, AT5G06630, AT4G34070, AT1G78922, AT3G19250, DOT1, AT1G41820, AT5G41510, AT5G44950, AT1G13340, AT1G12340, AT3G29791, AGL98, scpl39, AT5G45277, AT1G33640, AT2G42865,
AT1G54355, AT2G22088, AT3G25014, AT3G52690, AT1G43680, AT1G11590, AT2G16245, AT4G34345, AT1G19240, AT5G18500, AT5G23950, AT5G63905, AT1G44990, AT3G09110, AT3G44970, AT3G57072, AT4G30450, PP2-A10, AT1G70944, AT5G36470, AT2G36550, AT1G53325, AT3G42150, AT3G43270, AT4G26730,
AT3G14260, CYP71B21, AT2G42455, AT2G34110, AT4G09690, AT1G78800, AT3G24517, AT5G12360, AT1G64295, AT3G17710, AT2G34186, FRS9, AT5G52115, AT5G26840, AT4G24644, AT1G09176, AT3G15300, AT2G42060, AT2G11205, CYP72A11, AT1G67623, AT1G18610, AT5G38390, AT4G11430, AT1G25097,
AT3G16040, AT1G01448, AT5G15690, AT1G35614, AT4G16900, AT1G52615, AT4G07740, AT5G04070, AT3G53010, AT4G09840, AT3G46300, AT1G74300, AT5G47090, AT5G04030, AT3G42560, AT3G58880, UGT73D1, CRL2, AT2G15555, AT5G55565, AT1G30750, AT3G17140, AT2G05632, AT3G25720, AT2G21720,
AT5G66270, AT5G28590, AT1G43765, AT1G73050, AT2G36930, AT5G50550, AT1G13510, AT5G28823, AT2G15420, AT5G37050, AT4G29400, AT4G15755, AT3G58340, AT1G17345, AT1G12180, AT1G30920, AT1G10717, At2g07729, AT1G42525, AT2G16490, AT5G22875, AT3G54800, AT5G25425, AT1G69330, AT1G14990,
AT2G31550, AT4G10695, AT1G21313, PGR3, AT4G22517, AT1G03325, AT3G44805, AT5G66960, AT4G02910, AT5G17590, AT3G21165, AT1G36980, AT5G55440, AT1G09650, AT1G35242, AT5G42210, AT3G19002, RPP5, AT2G42900, AT4G13680, HYR1, AT2G42550, AT1G18490, AT2G07774, AT4G01516,
AT5G52580, AT2G44360, AT5G46670, AT3G09055, AT4G30975, AT1G02070, AT5G25310, AT3G05610, AT5G44940, AT5G36662, RLP11, AT5G41890, AT5G63280, AT4G14301, AT1G62500, AT1G61920, AIR1, AT5G44310, CYP72A14, AT1G20550, NET2D, AT2G01021, CYP86C2, AT3G43430, AT5G44960,
AT2G44198, AT4G27840, AT4G10860, psbN, AT1G53560, AT5G28720, AT3G63095, AT5G30341, AT5G11780, AT5G46260, AT1G03240, AT3G59260, AT1G66440, PUM20, AT2G31420, AT4G39610, AT1G04670, AT2G41178, AT3G19470, AT4G02140, AT4G04632, AT5G66558, AT3G42995, AT2G13760, AT5G09780,
AT4G12334, AT4G20555, AT4G14358, AT3G11310, PELPK2, AT5G59616, AT4G36700, AT3G63040, AT1G68238, AMR1, AT1G48840, AT1G34855, AT5G03310, AT2G36970, AT1G21990, AT1G44760, AT3G49744, AT5G46085, AT5G51840, AT5G41640, AT4G04223, AT3G04040, AT5G40180, AT5G36738, AT1G11850,
AT1G73380, AT2G24400, VEL2, AT3G60710, AT1G07220, MES1, AT5G46395, AT1G52650, AT5G55370, AT4G40065, AT2G07981, AT2G20170, AT5G35450, AT4G09870, AT4G22250, AT1G78635, AT4G16451, AT1G54530, AT3G01961, AT1G10140, AT5G22870, AT5G26960, AT4G29030, AT5G35480, AT5G08440,
AT1G52495, AT1G70475, AT3G59170, AT3G51280, PUB26, A/N-InvF, AT1G51930, AT3G24463, AT2G24755, AT1G47800, AT2G43550, AT1G52750, AT5G37480, AT4G02170, AT4G10880, ZW18, AT2G40205, AT1G58150, AT1G31485, AT4G30370, AT3G46350, AT3G63090, AT2G02700, AT2G30105, AT3G22183,
AT5G54000, AT1G11810, AT5G59000, AT1G52680, AT1G20515, AT4G15260, AT2G24545, AT3G28680, AT1G62030, AT1G32375, emb1129, AT2G35080, AT2G14635, AT2G04852, AT4G03038, AT1G76210, AT3G22250, AT2G34317, AT1G04105, AT5G50660, AT4G01985, AT5G39170, AT5G54860, AT4G25290, AT1G50190,
AT1G48690, AT3G52170, AT3G45638, AT5G38391, AT1G10455, AT5G60022, AT2G24735, AT2G11815, AT3G11740, DES-1-LIKE, AT1G72020, AT1G73020, AT1G66480, CYP78A8, AT1G56040, AT3G01030, AT2G02660, AT1G58310, MRH6, AT2G45780, AT5G38580, AT3G52742, AT3G07150, AT4G20535, AT1G54540,
GIL1, RLP5, AT4G13330, AT1G11210, AT4G31073, AT1G07560, AT5G57750, AT2G29920, AT3G45800, AT1G70040, AT1G72220, AT1G23950, AT5G48175, AT2G19060, AT5G42200, AT1G75870, AT5G06865, AT4G07445, AT3G59295, AT3G28310, AT5G36907, AT4G33320, AT4G25670, AT4G11655, AT1G13050,
AT1G06010, AT1G55775, AT1G01990, AT1G53705, AT4G16555, AT4G33885, AT1G62510, AT5G21020, AT2G23118, AT1G27565, AT1G50220, AT4G03590, AT5G14970, AT3G29033, AT5G42053, AT3G52790, AT1G24996, AT1G27008, AT1G12845, NIC3, AT1G47690, AT5G66490, AT5G21970, AT5G49180, AT3G50808,
AT3G04750, AT2G43150, AT5G04500, AT5G25970, AT2G06845, AT3G42725, PP2-A1, AT5G24040, AT5G41908, AT3G21825, DEG6, AT3G47410, AT3G26539, AT1G20735, AT5G59170, ZFP1, GRP9, AT4G18310, AT5G41500, PP2-B8, AT5G45530, AT5G46450, AtMg01010, AT3G15240, AT2G45860,
AT4G20450, DIN2, AT3G43840, AT5G45455, AT2G19365, AT4G33690, AT1G24380, AT3G43148, AT5G06040, AT1G54215, AT1G59312, AT4G11211, AT1G13810, AT1G43665, MAPKKK19, AT1G35545, AT1G55000, AT5G03600, AT2G42730, AT3G45500, AT2G40770, DAR5, AT1G02490, AT4G24050, AT1G67365,
AT5G64880, AT3G18330, AT3G52950, AT3G28335, AT2G42395, AT5G36080, AT5G02480, AT4G02300, AT5G10336, AT1G55335, AT2G19780, AT1G13825, CXE17, AT4G23373, AT3G16555, AT5G50040, AT5G61412, AT2G07830, AT5G56560, AT1G10790, AT1G26255, AT2G18190, AT3G49307, AT2G28105, AT3G08750,
AT1G30925, G3Pp1, AT2G30150, AT1G47390, AT3G20720, AT3G58820, AT3G55390, AT5G35913, AT4G29070, AT3G46730, AT4G00975, AT3G58877, AT5G46730, AT1G04660, AT2G35810, AT2G02695, AT2G04800, AT2G30940, AT3G07620, AT1G23110, AT3G03305, AT1G73040, SCRL21, AT4G07932, AT1G09360,
AT5G62998, AT5G05635, AT5G25640, AT5G36420, AT3G52510, AT2G14288, AT2G41360, AT4G04077, AT1G67035, AT1G47700, CYP71A26, AT1G63430, AT1G53801, AT3G44485, AT1G18193, AT4G12370, AT3G60238, ADR1-L3, EPR1, AT3G16210, AT5G34829, RHA1B, AT3G58980, AT5G02890, AT1G44770,
AT3G49980, AT1G12411, AT2G22590, AT2G18540, AT5G52670, AT3G18260, URS00006CCCE9_3702, TAS1B, AT3G28785, AT5G54130, AT3G62430, AT5G52690, AT1G20280, AT3G58430, AT3G48344, AT3G60780, AT5G61050, AT1G27000, AT3G44870, AT5G40981, AT1G70380, GolS1, ML5, AT3G09120, GAE2,
AT4G07940, AT5G03944, NSH5, AT1G22065, AT2G41200, AT2G22821, AT4G14315, AT3G22142, AT1G09510, AT1G59723, ATL8, AT3G61210, AT5G11550, AT4G33230, AT5G26320, AT5G45180, AT1G51035, AT1G79075, AT1G43320, AT1G09980, AT2G45685, AT4G11550, TPR6, AT1G17255, AT5G36960,
AT1G34520, AT2G15960, AT2G15025, AT5G05285, AT2G44578, AT5G66580, AT3G47530, AT1G34910, AT1G19070, AT5G54620, AT1G74929, AT1G20310, AT4G22475, CRL1, AT2G04300, HVA22K, EXT4, AT5G40190, AT3G53235, AT4G14548, AT3G32130, AT1G14340, AT3G42786, AT2G29452, AT2G29000,
AT3G01513, AT3G07940, AT5G22680, AT3G46070, AT2G23100, AT3G14870, APRL5, UGT71C1, AT4G26483, AT1G05280, AT4G10030, AT3G59455, AT1G68585, AT1G23850, AT1G56530, AT3G22210, AT3G11290, AT3G09960, AT1G34315, AT2G30985, AT2G22440, AT1G68660, AT1G53625, AT1G32920, ARLA1B,
AT4G37100, AT5G43770, AT2G13720, AT2G41920, AT3G02670, AT5G37000, AT1G16320, AT2G29020, AT5G22310, AT1G51560, AT5G03970, cwINV6, AT4G18320, AT4G09490, AT1G15190, AT2G07656, NIC2, AT3G46086, AT3G61550, AT3G27980, AT3G23160, AT5G63085, AT5G28820, AT4G23205, AT4G29990,
AT5G44730, AT4G34320, AT3G14480, AT4G03935, AT3G22125, AT1G70900, AT1G24145, AT5G44470, AT2G46000, AT4G23470, AT4G02005, AT2G07213, GDU7, AT5G01610, AT4G03570, AT3G08636, AT4G29370, AT2G33796, AT3G05130, AT5G15260, AT1G12170, AT3G22072, AT4G32240, AT3G19460, AT3G09162,
AT3G48630, AT4G26030, AT2G07215, AT1G65541, AT3G04181, AT1G74410, AT1G71235, AT3G54366, AT1G34822, AT3G28918, AT2G07745, AT3G63050, AT1G72080, AT2G10537, AT1G27550, AT4G14226, AT5G19630, AT4G32140, TRFL7, AT3G16740, AT3G44704, AT4G03140, AT3G03230, AT1G76220, AT5G26617,
AT1G47495, NAS2, AT2G30380, AT5G27510, AT3G29173, AT5G18880, AT1G27420, AT5G11970, AT3G17400, AT5G10745, AT5G46500, UNE1, AT3G16610, AT3G17265, AT3G01960, AT1G73550, AT2G24780, AT3G03847, AT1G80140, AT4G11390, AT3G14560, AT5G01140, AT2G07644, AT5G38386, AT1G51645,
AT5G05280, AT3G53100, AT1G53345, AT1G13640, AT2G18917, AT2G07810, AT2G37310, AT3G18560, AT4G12840, RRA1, AT4G00889, AT1G78895, AT1G68723, AT1G74400, AT5G03460, AT5G46060, AT4G09120, AT3G44810, AT2G14070, AT2G21188, AT4G00280, AT3G03702, AT4G26130, AT4G34332, AT3G16900,
AT2G32315, AT4G03811, TRFL10, AT3G12710, AT1G71250, AT5G49665, AT5G35737, AT2G07705, AT2G42485, AT3G43291, AT1G60545, AT1G78640, AT3G55910, AT1G01500, AT3G19880, AT1G02705, AT2G36210, AT3G42140, AT1G56085, AT3G25221, AT1G79485, AT5G09480, AT2G24510, AT2G03821, RPP27,
AT1G53620, BGLU28, AT5G36450, AT5G24170, AT1G43005, AT5G50060, PLP8, AT2G18670, GDU5, AT1G32760, AT1G24575, AT5G52990, AT1G47130, AT2G35736, AT3G58960, AT3G28853, AT2G01580, AT5G45350, AT3G03150, AT2G39490, AT2G15360, AT4G22460, AT5G15008, AT5G01595, AT5G39493,
AT5G57460, AT1G32337, AT5G01732, AT2G27660, AT3G21465, AT2G13422, AT1G07747, AT4G20250, AT4G33540, AT2G06562, AT3G46616, KT5, AT5G64687, AT3G48346, AT5G12460, AT1G04645, AT2G28085, AT3G53365, AT3G08810, AT2G45670, AT4G11911, LBD39, AT5G45460, AT3G13432, AT4G15270,
ETP2, AT5G54540, AT4G13615, AT3G17580, AT3G58590, AT1G55030, AT1G34400, AT3G46150, AT4G15056, AT3G46380, AT2G03330, APO3, AT5G56570, PERK3, AT2G27313, AT1G17147, AT1G62070, AT4G09520, ATL1F, AT5G54820, AT1G31510, AT3G26390, At2g07693, BSK11, AT3G47130,
AT3G05746, AT5G41470, AT3G15830, AT3G44280, AT5G03360, AT2G43445, At17.1, ARSK1, AT2G13126, AT2G46300, AT5G13565, AT2G36724, AT5G41750, AT3G26355, AT4G26350, AT1G43630, RHA1A, AT1G36580, AT4G04360, PUB25, AT1G18735, AT5G36350, AT4G33290, AT5G57567, AT2G44581,
AT4G30460, AT5G12300, AT1G51040, AT3G03410, AT4G07515, AT2G07785, AT4G09110, AT4G14096, AT3G12830, AT2G28570, AT3G59250, AT4G10410, AT1G54700, AT3G50120, AT5G10605, AT4G16892, AT2G04621, SRFR1, AT1G04360, GAE4, AT1G02620, AT2G07631, AT1G77150, AT1G24095, AT1G53640,
AT2G29710, AT5G25420, AT2G30115, AT4G14905, AT3G04250, AT3G49820, AT1G17080, AT1G36005, AT3G22540, AT1G47271, AT3G49551, AT5G04475, AT2G34655, AT2G41105, AT5G56420, AT3G44766, AT5G36410, AT2G39500, AT3G49040, AT4G12930, AT3G57990, AT3G51020, AT4G00780, AT1G68410, AT3G27090,
AT5G04350, MES9, AT2G02635, AT1G35617, MTK, AT1G72600, AT4G29020, ADR1, AT1G55152, AT3G20730, AT1G58602, AT5G55380, AT1G61310, AT5G56370, AT3G12545, AT5G18150, AT2G43540, AT3G23955, AT1G59690, AT3G13277, AT4G13965, AT1G51000, AT1G73570, Mik, AT1G58936,
AT1G77480, AT5G52080, AT1G48355, HVA22H, AT4G12495, AT5G48500, AT3G13680, AT1G49210, RHS6, AT3G20180, UGT73B2, AT4G27350, AT1G68700, AT1G27110, AT3G52075, AT1G62190, AT5G24610, AT2G20210, AT3G48660, AT5G57123, scpl38, AT2G11778, AT3G23260, AT2G15128, AT4G16983,
AT3G13150, AT1G70270, AT2G47010, AT3G28140, miPEP160b, AT4G17540, PP2-B6, AT2G22340, YUC5, AT3G06570, AT1G13530, AT5G10830, AT2G02440, AT3G25597, AT1G43760, AT1G27870, AT1G26218, AT3G25795, AT4G25040, EXT13, AT3G04950, AT3G28320, AT4G29450, AT2G36854, AT3G60310,
AT4G22430, AT4G38775, AT2G07800, AT3G16710, AT1G79030, AT2G41375, AT4G19140, AT4G36515, AT3G46658, AT1G70780, AT1G32600, AT3G44440, AT3G09455, AT1G08985, AT3G59610, AT5G04937, AT3G58910, AT3G14185, AT2G39620, MEE53, AT4G14103, AT1G31840, AT2G23270, AT2G09388, AT1G54550,
AT5G26262, AT3G24068, AT5G28810, AT1G27990, AT1G47350, AT5G17345, AT2G43210, AT5G43740, GAUT15, AT1G51230, AT3G49970, AT3G10190, AT5G40830, AT4G04775, AT3G52535, AT4G20540, AT2G37510, APPR6, AT1G19160, AT5G36440, RTM3, AT2G46192, GolS5, AT2G46995, AT5G24370,
AT4G22000, AT3G24030, AT5G53410, AT5G57650, AT5G57569, AT2G37800, AT1G19380, AT1G03200, AT3G16760, AT3G13830, AT5G25050, SNOR105, AT2G21110, AT1G59800, AT1G55220, AT5G03355, AT2G43235, PP2-A9, AT1G47657, AT1G15610, AT5G44265, AT1G64130, AT3G52320, AT5G26790, AT4G24420,
AT3G03320, AT2G46735, AT1G03545, AT3G56890, AT1G53250, AT2G31590, AT4G24730, GDU6, AT2G16220, AT3G58180, AT4G30845, AT5G62280, AT1G67865, AT5G38760, AT5G41025, AT4G38781, AT5G61997, AT2G19796, AT1G27030, AT2G07042, EXT6, AT2G03823, AT2G27390, AT2G16586, AT1G02570,
AT5G48830, AT5G36002, AT4G20565, AT3G29740, AT1G15800, AT2G07786, AT1G70250, AT1G67720, AT2G23985, AtMg01200, AT1G11620, AT5G05250, MPC, AT1G06475, AT2G37910
